# Myokymia

Organism: Homo sapiens
Source: Rat Genome Database disease ontology annotations
Evidence codes: IAGP association of genotype and phenotype; ISO sequence orthology

Successive and rapid contractions of motor units associated with chronic nerve injury. The discharges arise from the peripheral aspects of regenerating nerves, and clinically impart a nearly continuous undulation of the body surface overlying the muscle. (Adams et al., Principles of Neurology, 6th ed, p1491)

Genes annotated directly (3):
- GCH1 (GTP cyclohydrolase 1): IAGP from ClinVar PMID:12391354
- ITPR1 (inositol 1,4,5-trisphosphate receptor type 1): IAGP from ClinVar PMID:12824425
- KCNA1 (potassium voltage-gated channel subfamily A member 1): ISO PMID:22206926

Further genes annotated to more specific terms (5):
ADCY5 ATP1A3 KCNQ2 NEXMIF SCN2A

Identifier: DOID:9003935
Synonyms: Fibrillary Chorea; Fibrillary Choreas; Generalized Myokymia; Generalized Myokymias; Kymatism; Kymatisms
Parent terms: is a Neuromuscular Manifestations
Child terms with annotated genes: episodic ataxia type 1 (1); Benign Familial Neonatal Seizures, 1 (4); Dyskinesia with Orofacial Involvement (1)
